MP_ABNORMAL_GLUCOSE_OXIDATION
Mus musculus, MSigDB 2026.2.Mm, Mammalian Phenotype Ontology

any anomaly in the process by which glucose is converted to CO2 and water through the addition of oxygen

Exact source: MP:0014999

Members (9):
Cd36, Cyp19a1, Gyg1, Gys2, Letm1, Mlycd, Nr1h2, Pdk4, Slc8a1
